# Pleuropulmonary blastoma

Organism: Homo sapiens
Source: Human Phenotype Ontology gene annotations

A rare cancer originating in the lung or pleural cavity that occurs most often in infants and young children but also has been reported in adults. Pleuropulmonary blastoma is regarded as malignant.

Genes with this phenotype in their diseases (2):
- KEAP1 (kelch like ECH associated protein 1): Familial multinodular goiter (ORPHA:276399, frequent)
- DICER1 (dicer 1, ribonuclease III): pleuropulmonary blastoma (OMIM:601200, 11/14); Embryonal Rhabdomyosarcoma 2 (OMIM:180295); Familial multinodular goiter (ORPHA:276399, frequent)

Identifier: HP:0100528
Parent terms: is a Neoplasia of the pleura; is a Neoplasm of the tracheobronchial system
